GO term: ciliary transition zone
Species: Rattus norvegicus
Database: Gene Ontology annotations
Description: A region of the cilium between the basal body and proximal segment that is characterized by Y-shaped assemblages that connect axonemal microtubules to the ciliary membrane. The ciliary transition zone appears to function as a gate that controls ciliary membrane composition and separates the cytosol from the ciliary plasm.
Identifier: GO:0035869
Synonyms: cilial transition zone; cilium transition zone
Parent terms: is a cellular anatomical structure; part of cilium
Child terms with annotated genes: photoreceptor connecting cilium (46); MKS complex (14); ciliary necklace (2)
Aspect: cellular component
Evidence codes: IBA biological aspect of ancestor; IDA direct assay; IEA electronic annotation; ISO sequence orthology; ISS sequence or structural similarity

Genes annotated directly (12):
- Cdkl1 (cyclin dependent kinase like 1): located in, ISS
- Tmem216 (transmembrane protein 216): is active in, IBA | located in, ISO
- Cc2d2a (coiled-coil and C2 domain containing 2A): is active in, IBA | located in, IEA; ISO
- Rpgrip1l (Rpgrip1-like): located in, IDA PMID:21685204; IEA; ISO
- Tmem17 (transmembrane protein 17): is active in, IBA | located in, ISS; IEA; ISO
- Cplane2 (ciliogenesis and planar polarity effector complex subunit 2): is active in, IBA | located in, IEA; ISO
- Nek4 (NIMA-related kinase 4): located in, IDA PMID:21685204
- Rpgrip1 (RPGR interacting protein 1): located in, IDA PMID:21685204
- Cibar2 (CBY1 interacting BAR domain containing 2): is active in, IBA
- Tmem67 (transmembrane protein 67): is active in, IBA | located in, ISO
- Tmem231 (transmembrane protein 231): is active in, IBA | located in, ISS; ISO
- Nphp4 (nephrocystin 4): is active in, IBA | located in, IEA; ISO

Genes annotated directly: located in, ISS; ISO (4):
B9d1, Dync2li1, Ift54, Tmem107

Genes annotated directly: located in, ISO (22):
Arl3 B9d2 Bbs2 Bbs9 Ccsap Cep290 Cetn3 Cfap53 Cibar1 Cplane1 Ehd3 Grin2b Intu Macir Mks1 Nphp1 Rdh12 Septin2 Spata7 Tctn1 Tmem237 Ttbk2

Genes annotated directly: located in, IEA; ISO (11):
- Pcm1 (pericentriolar material 1)
- Unc119b (unc-119 lipid binding chaperone B)
- Cfap36 (cilia and flagella associated protein 36)
- Bbs4 (Bardet-Biedl syndrome 4)
- Ehd1 (EH-domain containing 1)
- Ropn1l (rhophilin associated tail protein 1-like)
- Tulp3 (TUB like protein 3)
- Cep131 (centrosomal protein 131)
- Arl13b (ARF like GTPase 13B)
- Ift122 (intraflagellar transport 122)
- Tctn2 (tectonic family member 2)

Shown not to apply (1):
- Ccdc66 (coiled-coil domain containing 66): located in, ISO

Further genes annotated to more specific terms (37):
- Kif3a (kinesin family member 3a)
- Wdr19 (WD repeat domain 19)
- Kifap3 (kinesin-associated protein 3)
- Myo7a (myosin VIIA)
- Kctd10 (potassium channel tetramerization domain containing 10)
- Cfap410 (cilia and flagella associated protein 410)
- Gnal (G protein subunit alpha L)
- Ift57 (intraflagellar transport 57)
- Ahi1 (Abelson helper integration site 1)
- Ift88 (intraflagellar transport 88)
- Kiaa1549 (KIAA1549 homolog)
- Cetn1 (centrin 1)
- Ush1g (USH1 protein network component sans)
- Adgrv1 (adhesion G protein-coupled receptor V1)
- Lca5 (lebercilin LCA5)
- Ift140 (intraflagellar transport 140)
- Rp1l1 (RP1 like 1)
- Whrn (whirlin)
- Adcy3 (adenylate cyclase 3)
- Alpk1 (alpha-kinase 1)
- Gnat1 (G protein subunit alpha transducin 1)
- Rab37 (RAB37, member RAS oncogene family)
- Iqcb1 (IQ motif containing B1)
- Tbcc (tubulin folding cofactor C)
- Sptbn5 (spectrin, beta, non-erythrocytic 5)
- Ttc8 (tetratricopeptide repeat domain 8)
- Ift52 (intraflagellar transport 52)
- Topors (TOP1 binding arginine/serine rich protein, E3 ubiquitin ligase)
- Rp1 (RP1, axonemal microtubule associated)
- Ift20 (intraflagellar transport 20)
- Tsga10ip (testis specific 10 interacting protein)
- Mak (male germ cell-associated kinase)
- Rpgr (retinitis pigmentosa GTPase regulator)
- Ush2a (usherin)
- Cetn2 (centrin 2)
- Fam161a (FAM161 centrosomal protein A)
- Kif17 (kinesin family member 17)
